microRNA set: Mrps24
Species: Mus musculus
Database: miEAA, miRTarBase mature

microRNAs (10):
mmu-miR-546 mmu-miR-466q mmu-miR-329-3p mmu-miR-3102-3p mmu-miR-466o-3p mmu-miR-466f-3p mmu-miR-362-3p mmu-miR-466m-3p mmu-miR-466i-3p mmu-miR-709
